Organism: Saccharomyces cerevisiae S288C
Source: Alliance of Genome Resources disease annotations
Evidence codes: IEA electronic annotation

Associated genes (2):
- ACT1 (actin): implicated via orthology, IEA based on Act88F (Dme)
- YMR1 (phosphatidylinositol-3-phosphatase YMR1): implicated via orthology, IEA based on MTM1 (Hsa)

Further genes annotated to more specific terms (7):
SHE4 CYK3 ERV1 RVS167 RVS161 MLC2 VPS1

Disease: congenital structural myopathy
A myopathy that is characterized by hypotonia, muscle weakness, and delayed development of motor skills.
Identifier: DOID:422
Synonyms: congenital fiber type disproportion myopathy; congenital non progressive myopathies; congenital non-progressive myopathy; congenital structural myopathies
Parent terms: is a physical disorder; is a congenital myopathy; is a Developmental Disease
Child terms with annotated genes: myofibrillar myopathy (3); autosomal recessive centronuclear myopathy (3); centronuclear myopathy 2 (2); centronuclear myopathy 1 (1); centronuclear myopathy X-linked (1); centronuclear myopathy (5)
